GO term: neutral L-amino acid:sodium:chloride symporter activity
Species: Macaca mulatta
Database: Gene Ontology annotations
Description: Enables the transfer of a solute or solutes from one side of a membrane to the other according to the reaction: neutral L-amino acid(out) + Na+(out) + Cl-(out) = neutral L-amino acid(in) + Na+(in)+ Cl-(in).
Identifier: GO:0140931
Synonyms: neutral amino acid:sodium:chloride symporter activity
Parent terms: is a amino acid:sodium symporter activity; is a neutral L-amino acid transmembrane transporter activity; is a sodium:chloride symporter activity
Aspect: molecular function
Evidence codes: IEA electronic annotation

Genes annotated directly (1):
- SLC6A18 (solute carrier family 6 member 18): enables, IEA
